PMC8452921-Table 1.XLS-down L P Vs L D-Unnamed 18
Homo sapiens, Enrichr library Rummagene signatures

Study: PMC8452921
Set type: gene sets mined from supplementary tables of open-access papers
Resource: https://rummagene.com/

Labelled down (387):
ABCE1 ADAMTS17 ADARB1 ADGRL1 ADH1A ADH1B ADH1C ADH4 ADNP AGPS AHI1 AHR ALDH1L1 ANAPC10 ANO3 ARHGEF33 ARHGEF7 ARL5B ASAH1 ASB3 ASCC3 B4GALT1 BCL7C BDNF BIRC8
BMF BMP8A BMP8B BNIP3L BRPF3 BTG2 C2CD4D CALCOCO1 CASTOR2 CASTOR3P CBLL1 CBLL2 CBX7 CBY1 CCND2 CCNDBP1 CD164 CD48 CD63 CDH8 CDR2 CDYL2 CERKL CERS2 CFAP100
CFAP157 CHD2 CHMP6 CHN2 CHRFAM7A CHRNA4 CHRNA7 CHRNB4 CLASP1 CLDN14 CLK1 CLN8 CLRN1 CLSTN2 CNKSR1 CNOT2 CNTFR COG7 COL4A2 CPVL CSNK2A2 CST6 CTCF CTXN2 CYP11A1
CYP17A1 CYRIB DCTN1 DCTN6 DDX11 DDX11L8 DDX12P DHX29 DICER1 DIPK1B DNM3 DPH6 DPM1 DPP3 DPP6 DSEL DSP DTYMK E2F5 EBF1 EFCAB6 EGFL7 EIF2AK3 ELAPOR1 EMC9
ENDOU ENG ENTPD1 ERAP1 EZH1 FHAD1 FIGN FIS1 FN3KRP FOXK2 FRG1 FRMD6 FUBP3 FZD4 GALNT9 GAS6 GAS7 GASK1B GATA6 GFOD1 GMEB2 GNA12 GOPC GPR75-ASB3 GRIN3A
GRPR GSN GSTK1 H2AZ1 H4C1 H4C11 H4C12 H4C13 H4C14 H4C15 H4C16 H4C2 H4C3 H4C4 H4C5 H4C6 H4C8 H4C9 HAND2 HCCS HNF1A HOXA10 HOXC4 HOXC6 HOXD1
IGSF21 IKBKB IL12B IL12RB2 IL6R INTU IQCJ-SCHIP1 ISM1 ITGA4 KANSL1 KBTBD7 KCND3 KCNIP1 KCNIP4 KCNQ2 KDM4C KIR2DL1 KIR2DL2 KIR2DL3 KIR2DL4 KIR2DL5A KIR2DL5B KIR2DP1 KIR2DS1 KIR2DS2
KIR2DS3 KIR2DS4 KIR2DS5 KIR3DL1 KIR3DL2 KIR3DL3 KIR3DP1 KIR3DS1 KLC2 KLRD1 KMT2A KPNA3 KRT86 LAPTM4A LARP7 LCMT1 LDB1 LDHB LHX1 LINGO1 LPCAT2 LPIN2 LRATD2 LRIG1 LRP8
LRRC37A LRRC37A2 LRRC37A3 LRRC37B LRRC9 LSAMP LSM3 LY6E MAGI2 MAN2C1 MASP1 MAX MBTPS1 MCM3AP MED15 MELTF METTL23 MFSD11 MGAT3 MPRIP MRGPRE MRGPRF MRRF MTERF1 MTHFS
MTRF1 MTRFR MUC20 MUC3A MUC3B MYNN NAV2 NCKAP5 NDRG2 NDUFV2 NELL1 NFIA NFYC NLRC5 NME7 NMNAT3 NPY2R NRXN3 NTSR1 OGA OGFR ORC6 OSGEP OTP OXSM
P4HA1 P4HA2 P4HA3 PAK1 PALD1 PAPPA PARD3 PAX8 PCGF3 PDE5A PDLIM5 PDYN PEAK1 PELI3 PEX5L PFDN1 PFKM PFN2 PLEKHA6 POU2F2 PPFIA2 PPIE PPP3R2 PRICKLE1 PRKD3
PRKG2 PRSS21 PRSS8 PTPN7 PTRH1 QTGAL R3HCC1 RAB30 RABGAP1L RAP1A RBFOX3 RBM18 RBM34 RBPMS RHOBTB3 RHPN1 RIMBP2 RNF41 RPL34 RPL38 RUNX1 SBF2 SBSPON SCAI SCARA5
SCD SCHIP1 SENP1 SERF1A SERF1B SFT2D1 SIK3 SIN3A SKA2 SLC24A3 SLC25A21 SLC25A26 SLC25A28 SLC2A1 SLC35B3 SLC37A1 SLC38A6 SLC39A13 SLC3A2 SLC41A3 SLC44A3 SLC9A9 SLIT3 SMAD5 SMARCC1
SMN1 SMN2 SOX11 SPECC1 SPINT1 SPRED2 SRGAP3 SRSF2 ST3GAL5 STAB2 STAM STARD13 STARD7 SUN2 TACC1 TAS2R1 TENT5A TFPT THADA TIAM2 TM4SF19 TMC3 TMED7 TMED7-TICAM2 TMEM139
TMEM154 TMEM161B TMEM44 TMEM61 TMEM67 TMEM9B TNFAIP3 TNPO1 TPT1 TPT1P8 TRAF3IP2 TRIM37 TRIM52 TRPC7 TRPM2 TSHZ2 TSNAX TSPAN18 TTC12 TTC36 TTN TTYH1 UGCG VPS33B WEE2
WWOX XIAP ZBED3 ZBTB37 ZFR2 ZGRF1 ZIC4 ZMYND10 ZNF143 ZNF512B ZNF516 ZNF582
